cellular heat acclimation
Aspergillus nidulans FGSC A4, Gene Ontology annotations

Any process that increases heat tolerance of a cell in response to high temperatures.

Identifier: GO:0070370
Synonyms: cellular thermotolerance
Parent terms: is a heat acclimation; is a cellular response to heat
Aspect: biological process
Evidence codes: IBA biological aspect of ancestor

Genes annotated directly (1):
- ANIA_00858 (chaperone ATPase HSP104): involved in, IBA
